# ZNF124 (zinc finger protein 124)

Organism: Homo sapiens
Source: ChEA3 tissue library, osteoblast
Content: genes co-expressed with the factor in samples of this tissue

Co-expressed genes (300):
RP11-467I20.4, AC084290.2, RP11-384L8.2, RP11-98J23.1, HMGB1P23, ERVFRD-1, RP11-9J18.1, OR10AA1P, PM20D1, AC007327.6, OR52D1, RP11-974F13.5, H2AC19, ANKRD30BL, AC003989.4, PCNAP1, SERPINA10, COX6CP15, IGHV2-5, RPS2P44, IGKV1-5, CIAO2AP1, RP3-453I5.2, TAS2R8, AC074375.1,
SLC1A6, TRAJ5, RP11-1J11.1, RP11-505P4.5, OR7E159P, CCL16, RP1-102G20.4, RP13-461N9.2, RPL17P17, ARHGAP15, RPS20P15, H2AC20, RP11-666A8.11, MARCKSL1P2, IGHV4-34, OR2A2, RPL26P9, RP11-17G11.1, RP11-767L7.1, ERVW-1, RP11-320P11.1, AIMP1P1, H4C2, RP11-351O1.4, EFCAB12,
AP3B2, HNRNPA1P76, LHFPL5, DELEC1, CTB-159G17.4, RP11-1195F20.7, GSTA10P, CD6, SMAD2, RP11-354B3.1, PCDHGB8P, OR10A2, RP11-272L13.2, INSL6, DUSP12P1, RP5-879K22.1, ADAM32, KRT18P31, TAS2R9, RP11-226E21.4, DAOA, C10orf53, H4C16, GPR137C, RP11-307N16.6,
SLC22A25, ZBTB3, H4C5, HRNR, ADH4, FAM204CP, POMK, ZNF460, H1-4, NDUFB9P1, RPL9P16, RP11-47F1.1, RP11-8L18.3, NRSN1, ILF2P1, GPR22, TAS2R63P, CFL1P3, RP11-525G12.1, ASPA, ZSWIM1, KRT18P60, TRIM60P13, SLC60A2, ZNF557,
SMIM5, HMGN1P12, RP11-477L16.2, CTD-2146O16.1, RP11-176H8.1, H2AC15, NDUFB4P1, RP11-410C4.2, RTL1, FCRL5, H3C10, WDR86, PLCG2, HLA-Z, ZNF385C, OR51B6, IPO8P1, RP11-397P13.6, EML2, ELOBP4, OR7E13P, LARP4P, RP11-631M6.3, H2BC15, CCDC169,
DIPK2B, SULT1C5P, RP4-777G9.1, SUMO2P14, COX5BP3, AC005086.3, H4C3, KRT8P46, DNM1P51, RAB37, OR52B1P, ZNF562, SFT2D2, H4C6, FBXO15, H2BC3, H2BC7, RP11-506H20.2, SMG1P1, RP11-263C24.3, DIP2C-AS1, AC069213.4, LINGO3, MEGF11, RPL36AP48,
H2AC7, SNRPGP18, RP11-445J14.1, SLC35E2A, PHB1P2, SPATA6L, STON2, RP11-384B12.2, RP11-272L13.4, GS1-115G20.2, RP11-154D3.1, CFAP69, TAS2R46, VNN3P, RP1-34B20.21, ZNF121, HSBP1P1, H4C4, POU5F2, ZNF442, ANKRD20A19P, TIGD1, RP11-108A14.2, RIMBP3C, NOTCH2NLA,
ZNF863P, RP1-66H9.1, TBCAP2, AP004289.2, SNRPCP19, RP11-749H20.3, PPEF2, RP11-292B8.2, RPS16P5, RP6-22P16.1, VN1R90P, DPPA5P1, CTD-2008O4.1, RP5-916O11.3, B4GALNT2, GTF2IP7, PRR13P1, MS4A6A, ANKUB1, MAPK9, RP11-384A12.1, CTD-2381F24.1, OFD1P17, TRAPPC3L, KCNJ13,
KRT8P44, RP11-420B22.2, CCDC7, RP11-3K24.3, RP11-277I20.2, RP3-520B18.1, TAC4, SLC25A47P1, H3C7, B3GAT1, RP11-455G16.1, APLF, AC016549.1, GOLGA2P5, NXNL2, ZNF805, RP11-532F6.2, SAMM50P1, SLC25A51, TAS2R50, LGR6, PTPRC, DUTP7, USP3, RP13-225O21.5,
INMT, KLHL11, SNX2P2, ENO1P3, H2AC12, RP11-71C5.2, PCCA, RP11-127H13.1, RP11-259G18.2, RP11-420K10.1, RP11-5N19.3, RBM15, RP4-728D4.3, PHF3, CHCHD4P5, CSPG4P11, APOBEC4, H1-5, OR7E2P, MPPED2, IGHA1, BMS1P22, RGSL1, AC022819.1, H2AC21,
ARF1P3, MTND1P33, ZNF451, CYCSP23, CTD-2339M3.1, H3C15, H3C14, CTB-152G17.5, PSAPL1, FGF13, ICA1L, KCNV1, TBC1D32, GDAP2, CTD-2017C7.3, SRMP2, RP11-680G24.4, RP11-572F4.1, AC006499.4, CHCHD2P7, SMG1P3, ZBP1, DNAJC19P8, UHRF2P1, NFU1P2,
CTC-527H23.1, HSPD1P11, RP11-680L20.1, ZNF426, HLA-DPB2, MTRNR2L10, GAN, TRAPPC2P2, AC000367.1, BMP2KL, SMG1P4, RP11-20L24.1, KB-1205A7.1, RP11-486G15.1, IGHV5-51, OR52E5, RP11-124L9.2, MARK2P8, RP11-453N18.1, SERF1AP1, ANKRD36BP2, PCDHGB9P, RPS26P21, CTCFL, TOR1AIP2
